Mycosarcoma maydis: curated Gene Ontology annotations
Source: UniProt-GOA
Evidence codes: EXP inferred from experiment; IDA direct assay; IGI genetic interaction; IMP mutant phenotype; ISS sequence or structural similarity; NAS non-traceable author statement; TAS traceable author statement

2-(3-amino-3-carboxypropyl)histidine synthase complex (cellular component, GO:0120513)
- DPH1 (2-(3-amino-3-carboxypropyl)histidine synthase subunit 1): part of, ISS

Golgi membrane (cellular component, GO:0000139)
- YOP1 (Protein YOP1): located in, ISS
- ATG9 (Autophagy-related protein 9): located in, ISS

Prp19 complex (cellular component, GO:0000974)
- CWC2 (Pre-mRNA-splicing factor CWC2): part of, ISS

Set1C/COMPASS complex (cellular component, GO:0048188)
- SET1 (Histone-lysine N-methyltransferase, H3 lysine-4 specific): part of, ISS

cell tip (cellular component, GO:0051286)
- SPA2 (Scaffold protein SPA2): located in, IDA PMID:18674629
- CHS8 (Chitin synthase 8): located in, NAS PMID:20663961; located in, EXP PMID:27563844; located in, EXP PMID:22027862

cellular bud neck (cellular component, GO:0005935)
- SPA2: located in, IDA PMID:18674629

chromosome (cellular component, GO:0005694)
- ESA1 (Histone acetyltransferase ESA1): located in, ISS
- RAD5 (DNA-dependent ATPase/E3 ubiquitin-protein ligase RAD5): located in, ISS
- SET5 (Histone-lysine N-methyltransferase SET5): located in, ISS
- POB3 (FACT complex subunit POB3): located in, ISS
- SPT6 (Transcription elongation factor SPT6): located in, ISS

cytoplasm (cellular component, GO:0005737)
- UMAG_00130 (Acyl-protein thioesterase 1): located in, ISS
- BCP1 (Protein BCP1): located in, ISS
- UMAG_03284 (Virulence factor UMAG_03284): located in, EXP PMID:17340586
- SET5: located in, ISS
- DUS3 (tRNA-dihydrouridine(47) synthase [NAD(P)(+)]): located in, ISS
- umv2 (Velvet complex subunit umv2): located in, ISS
- ATG1 (Serine/threonine-protein kinase ATG1): located in, ISS
- DPH1: located in, ISS
- PAB1 (Polyadenylate-binding protein 1): located in, EXP PMID:31338952

cytoplasmic vesicle membrane (cellular component, GO:0030659)
- CHS4 (Chitin synthase 4): located in, EXP PMID:17042749
- CHS6 (Chitin synthase 6): located in, EXP PMID:17042749
- CHS7 (Chitin synthase 7): located in, EXP PMID:16314447
- CHS3 (Chitin synthase 3): located in, EXP PMID:17042749
- CHS8: located in, EXP PMID:27563844; located in, EXP PMID:17042749; located in, EXP PMID:22027862
- CHS5 (Chitin synthase 5): located in, EXP PMID:16314447
- ATG9: located in, ISS

cytosol (cellular component, GO:0005829)
- NCS6 (Cytoplasmic tRNA 2-thiolation protein 1): located in, ISS
- UMAG_02959 (ACB domain-containing protein): is active in, IDA PMID:39271061

endoplasmic reticulum lumen (cellular component, GO:0005788)
- BIP1 (Endoplasmic reticulum chaperone BIP1): located in, EXP PMID:26487566
- DNJ1 (Tetratricopeptide repeat and J domain-containing co-chaperone DNJ1): located in, EXP PMID:26487566

endoplasmic reticulum membrane (cellular component, GO:0005789)
- YOP1: located in, ISS
- ATG2 (Autophagy-related protein 2): located in, ISS
- DPM1 (Dolichol-phosphate mannosyltransferase): located in, ISS
- ALG10 (Dol-P-Glc:Glc(2)Man(9)GlcNAc(2)-PP-Dol alpha-1,2-glucosyltransferase): located in, ISS
- UMAG_11696 (MSP domain-containing protein): is active in, IDA PMID:39271061
- CNE1 (Calnexin): located in, EXP PMID:26487566
- ATG9: located in, ISS

endosome (cellular component, GO:0005768)
- RRM4 (RNA-binding protein RRM4): located in, EXP PMID:22357951; located in, EXP PMID:24355572; located in, EXP PMID:25985087
- UPA2 (PAM2 domain-containing protein UPA2): located in, EXP PMID:31338952
- UPA1 (FYVE zinc finger domain protein UPA1): located in, EXP PMID:25985087
- PAB1: located in, EXP PMID:31338952; located in, EXP PMID:19494833; located in, EXP PMID:25985087
- GRP1 (Glycine-rich RNA-binding protein 1): located in, EXP PMID:30552148

extracellular region (cellular component, GO:0005576)
- rsp1 (Repetitive secreted protein 1): located in, EXP PMID:17917743
- PIT2 (Secreted effector PIT2): located in, EXP PMID:21692877; located in, EXP PMID:27093436
- him3 (Class I hydrophobin hum3): located in, EXP PMID:17917743
- CMU1 (Secreted chorismate mutase): located in, EXP PMID:21976020
- lep1 (Late effector protein 1): located in, EXP PMID:33843063
- UMAG_00792 (Secreted cysteine-rich protein UMAG_00792): located in, EXP PMID:21626092
- See1 (Secreted effector protein See1): located in, EXP PMID:25888589
- rep1 (Repellent protein 1): located in, EXP PMID:19164282; located in, EXP PMID:33843063; located in, EXP PMID:8861956
- ROW1 (Appressorium protein ROW1): located in, IDA PMID:38742361
- ROW2 (Appressorium protein ROW2): located in, IDA PMID:38742361

host apoplast (cellular component, GO:0140593)
- CMU1: located in, TAS PMID:30651637

host cell cytoplasm (cellular component, GO:0030430)
- See1: located in, EXP PMID:25888589

host cell cytosol (cellular component, GO:0044164)
- CMU1: located in, TAS PMID:30651637

host cell nucleus (cellular component, GO:0042025)
- See1: located in, EXP PMID:25888589

hyphal cell wall (cellular component, GO:0030446)
- rep1: located in, IDA PMID:8861956

membrane (cellular component, GO:0016020)
- VMP1 (Virulence-associated membrane protein 1): located in, IDA PMID:34093627
- VMP2 (Virulence-associated membrane protein 2): located in, IDA PMID:34093627

mitochondrial inner membrane (cellular component, GO:0005743)
- COX3 (Cytochrome c oxidase subunit 3): located in, ISS
- COB (Cytochrome b): located in, ISS
- ATM1 (Iron-sulfur clusters transporter ATM1, mitochondrial): located in, ISS
- COX1 (Cytochrome c oxidase subunit 1): located in, ISS
- COX2 (Cytochrome c oxidase subunit 2): located in, ISS

mitochondrial intermembrane space (cellular component, GO:0005758)
- CCP1 (Cytochrome c peroxidase, mitochondrial): located in, ISS
- COX19 (Cytochrome c oxidase assembly protein COX19): located in, ISS

mitochondrial matrix (cellular component, GO:0005759)
- TSF1 (Elongation factor Ts, mitochondrial): located in, ISS
- CCP1: located in, ISS
- UMAG_10065 (Succinate dehydrogenase assembly factor 3, mitochondrial): located in, ISS
- CAF17 (Iron-sulfur cluster assembly factor IBA57 homolog, mitochondrial): located in, ISS

mitochondrial membrane (cellular component, GO:0031966)
- MTT1 (Mitochondrial tricarboxylate transporter 1): located in, EXP PMID:26639528

mitochondrial outer membrane (cellular component, GO:0005741)
- CBR1 (NADH-cytochrome b5 reductase 1): located in, ISS
- GEM1 (Mitochondrial Rho GTPase 1): located in, ISS

molybdopterin synthase complex (cellular component, GO:1990140)
- UMAG_12084 (Molybdopterin synthase sulfur carrier subunit): part of, ISS

nucleus (cellular component, GO:0005634)
- UMAG_00130: located in, ISS
- BCP1: located in, ISS
- umv1 (Spore development regulator umv1): located in, ISS
- RRM75 (Serine/arginine (SR)-type shuttling mRNA binding protein): located in, IDA PMID:37776379
- ESA1: located in, ISS
- RAD5: located in, ISS
- SET5: located in, ISS
- POB3: located in, ISS
- DUS3: located in, ISS
- IPI3 (Pre-rRNA-processing protein IPI3): located in, ISS
- FPR4 (FK506-binding protein 4): located in, ISS
- rua1 (Transcription regulator rua1): located in, EXP PMID:20173069
- umv2: located in, ISS
- ust1 (Cell pattern formation-associated protein ust1): located in, EXP PMID:25208341
- TAD1 (Trans-aconitate decarboxylase 1): located in, EXP PMID:26639528
- RAI1 (Decapping nuclease RAI1): located in, ISS
- SPT6: located in, ISS
- CYP8 (Peptidyl-prolyl cis-trans isomerase-like 2): located in, ISS
- ROW2: located in, EXP PMID:38742361
- ADI1 (Aconitate-delta-isomerase 1): located in, EXP PMID:26639528

peroxisome (cellular component, GO:0005777)
- MAC1 (Acyl-CoA-dependent acyltransferase MAC1): located in, EXP PMID:24835306
- MAC2 (Acyl-CoA-dependent acyltransferase MAC2): located in, EXP PMID:24835306

phagophore assembly site membrane (cellular component, GO:0034045)
- ATG2: located in, ISS
- ATG1: located in, ISS
- ATG9: located in, ISS

plasma membrane (cellular component, GO:0005886)
- PIT1 (Virulence factor PIT1): located in, EXP PMID:21692877
- CHS4: located in, EXP PMID:16314447
- MMF1 (MFS-type efflux pump MMF1): located in, EXP PMID:24835306
- CHS6: located in, EXP PMID:16314447
- CHS7: located in, EXP PMID:16314447
- ITP1 (Itaconate transport protein): located in, EXP PMID:26639528
- MAT1 (Acetyltransferase MATC1): located in, EXP PMID:24835306
- fer2 (High-affinity iron permease fer2): located in, EXP PMID:17138696
- CHS3: located in, EXP PMID:16314447
- CHS8: located in, NAS PMID:20663961; located in, EXP PMID:16314447; located in, EXP PMID:27563844
- CHS5: located in, EXP PMID:16314447
- ROW1: located in, IDA PMID:38742361

site of polarized growth (cellular component, GO:0030427)
- SPA2: located in, IDA PMID:18674629

vacuolar membrane (cellular component, GO:0005774)
- MMF1: located in, EXP PMID:24835306
- EMT1 (Erythritol-mannosyl-transferase 1): located in, EXP PMID:24835306
- ATG8 (Autophagy-related protein 8): located in, ISS

15-cis-phytoene synthase activity (molecular function, GO:0046905)
- UMAG_06287 (Bifunctional lycopene cyclase/phytoene synthase): enables, ISS

2-(3-amino-3-carboxypropyl)histidine synthase activity (molecular function, GO:0090560)
- DPH1: enables, ISS; contributes to, ISS

4 iron, 4 sulfur cluster binding (molecular function, GO:0051539)
- DPH1: enables, ISS

ATP hydrolysis activity (molecular function, GO:0016887)
- BIP1: enables, ISS
- TEF3 (Elongation factor 3): enables, ISS
- INO80 (Chromatin-remodeling ATPase INO80): enables, ISS
- RAD5: enables, ISS
- SPB4 (ATP-dependent rRNA helicase SPB4): enables, ISS
- RRP3 (ATP-dependent rRNA helicase RRP3): enables, ISS
- SWR1 (Chromatin remodeling protein SWR1): enables, ISS

ATP-dependent H2AZ histone chaperone activity (molecular function, GO:0140849)
- SWR1: enables, ISS

ATP-dependent activity, acting on DNA (molecular function, GO:0008094)
- RAD5: enables, ISS

DNA polymerase activity (molecular function, GO:0034061)
- POL2 (DNA polymerase epsilon catalytic subunit A): enables, ISS

FAD binding (molecular function, GO:0071949)
- NAR1 (Cytosolic Fe-S cluster assembly factor NAR1): enables, ISS

GMP synthase (glutamine-hydrolyzing) activity (molecular function, GO:0003922)
- GUA1 (GMP synthase [glutamine-hydrolyzing]): enables, ISS

GTPase activity (molecular function, GO:0003924)
- UMAG_01243 (GPN-loop GTPase 3): enables, ISS

NADH dehydrogenase activity (molecular function, GO:0003954)
- CBR1: enables, ISS

RNA NAD+-cap (NAD+-forming) hydrolase activity (molecular function, GO:0110152)
- RAI1: enables, ISS

RNA binding (molecular function, GO:0003723)
- RRM75: enables, IDA PMID:31346214
- SET1: enables, ISS

U6 snRNA binding (molecular function, GO:0017070)
- CWC2: enables, ISS

chitin synthase activity (molecular function, GO:0004100)
- CHS6: enables, EXP PMID:14990260

chorismate mutase activity (molecular function, GO:0004106)
- CMU1: enables, IDA (part of effector-mediated suppression of host salicylic acid-mediated innate immune signaling) PMID:30651637; enables, EXP PMID:21976020

cytochrome-b5 reductase activity, acting on NAD(P)H (molecular function, GO:0004128)
- CBR1: enables, ISS

cytochrome-b5 reductase activity, acting on NADH (molecular function, GO:0090524)
- CBR1: enables, ISS

cytochrome-c oxidase activity (molecular function, GO:0004129)
- COX3: enables, ISS
- COX1: enables, ISS
- COX2: enables, ISS

cytochrome-c peroxidase activity (molecular function, GO:0004130)
- CCP1: enables, ISS

dolichyl pyrophosphate Glc2Man9GlcNAc2 alpha-1,2-glucosyltransferase activity (molecular function, GO:0106073)
- ALG10: enables, ISS

dolichyl-phosphate beta-D-mannosyltransferase activity (molecular function, GO:0004582)
- DPM1: enables, ISS

ferrous iron binding (molecular function, GO:0008198)
- DPH3 (Diphthamide biosynthesis protein 3): enables, ISS

histone H3K4 trimethyltransferase activity (molecular function, GO:0140999)
- SET1: enables, ISS

histone acetyltransferase activity (molecular function, GO:0004402)
- ESA1: enables, ISS

histone methyltransferase activity (molecular function, GO:0042054)
- SET5: enables, ISS

hydroxymethylglutaryl-CoA synthase activity (molecular function, GO:0004421)
- hcs1 (Hydroxymethylglutaryl-CoA synthase): enables, EXP PMID:20070524

iron chaperone activity (molecular function, GO:0034986)
- DPH3: enables, ISS

iron-sulfur cluster binding (molecular function, GO:0051536)
- NAR1: enables, ISS

lycopene beta cyclase activity (molecular function, GO:0045436)
- UMAG_06287: enables, ISS

mRNA dihydrouridine synthase activity (molecular function, GO:0106414)
- DUS3: enables, ISS

metal ion binding (molecular function, GO:0046872)
- DPM1: enables, ISS

molybdenum ion binding (molecular function, GO:0030151)
- NAR1: enables, ISS

molybdopterin synthase activity (molecular function, GO:0030366)
- UMAG_12084: contributes to, ISS

ornithine N5-monooxygenase activity (molecular function, GO:0031172)
- SID1 (L-ornithine N(5)-monooxygenase): enables, EXP PMID:8430103

palmitoyl-(protein) hydrolase activity (molecular function, GO:0008474)
- UMAG_00130: enables, ISS

peptide 2-hydroxyisobutyryltransferase activity (molecular function, GO:0106226)
- ESA1: enables, ISS

peptide crotonyltransferase activity (molecular function, GO:0140064)
- ESA1: enables, ISS

peptidyl-prolyl cis-trans isomerase activity (molecular function, GO:0003755)
- FPR4: enables, ISS

phenylalanine ammonia-lyase activity (molecular function, GO:0045548)
- PAL1 (Phenylalanine ammonia-lyase): enables, ISS

pre-mRNA binding (molecular function, GO:0036002)
- CWC2: enables, ISS

protein serine kinase activity (molecular function, GO:0106310)
- HOG1 (Mitogen-activated protein kinase HOG1): enables, ISS
- ATG1: enables, ISS

protein-lysine-acetyltransferase activity (molecular function, GO:0061733)
- ESA1: enables, ISS
- HAT1 (Histone acetyltransferase type B catalytic subunit): enables, ISS

structural constituent of cell wall (molecular function, GO:0005199)
- rep1: enables, IDA PMID:8861956

tRNA binding (molecular function, GO:0000049)
- NCS6: enables, ISS

translation elongation factor activity (molecular function, GO:0003746)
- TEF3: enables, IGI with UniProtKB:P16521 PMID:39247690

ubiquitin protein ligase activity (molecular function, GO:0061630)
- RAD5: enables, ISS
- CYP8: enables, ISS

GMP biosynthetic process (biological process, GO:0006177)
- GUA1: involved in, ISS

Mo-molybdopterin cofactor biosynthetic process (biological process, GO:0006777)
- UMAG_12084: involved in, ISS

appressorium formation (biological process, GO:0075016)
- ROW1: involved in, IMP PMID:38742361
- ROW2: involved in, IMP PMID:38742361

biological process involved in interaction with host (biological process, GO:0051701)
- VMP1: involved in, IMP PMID:34093627
- VMP2: involved in, IMP PMID:34093627

cytoplasmic translational elongation (biological process, GO:0002182)
- TEF3: involved in, IGI with UniProtKB:P16521 PMID:39247690

dolichol phosphate mannose biosynthetic process (biological process, GO:0180047)
- DPM1: involved in, ISS

effector-mediated induction of cell cycle reactivation in host (biological process, GO:0141017)
- See1: involved in, IDA PMID:25888589

effector-mediated suppression of host salicylic acid-mediated innate immune signaling (biological process, GO:0140502)
- CMU1: involved in, IDA PMID:30651637

error-free postreplication DNA repair (biological process, GO:0042275)
- RAD5: involved in, ISS

establishment of cell polarity (biological process, GO:0030010)
- SPA2: involved in, IMP PMID:18674629

hyphal growth (biological process, GO:0030448)
- rep1: involved in, IDA PMID:8861956

iron-sulfur cluster assembly (biological process, GO:0016226)
- NAR1: involved in, ISS

mRNA cis splicing, via spliceosome (biological process, GO:0045292)
- CWC2: involved in, ISS

nuclear mRNA surveillance (biological process, GO:0071028)
- RRM75: involved in, IGI with UniProtKB:P38922 PMID:37776379

poly(A)+ mRNA export from nucleus (biological process, GO:0016973)
- RRM75: involved in, IGI with UniProtKB:P38922 PMID:37776379

positive regulation of RNA splicing (biological process, GO:0033120)
- CWC2: involved in, ISS

positive regulation of cell cycle (biological process, GO:0045787)
- CWC2: involved in, ISS

protein histidyl modification to diphthamide (biological process, GO:0017183)
- CBR1: involved in, ISS
- DPH3: involved in, ISS
- DPH1: involved in, ISS

replication fork reversal (biological process, GO:0071932)
- RAD5: involved in, ISS

spliceosomal snRNP assembly (biological process, GO:0000387)
- CWC2: involved in, ISS

tRNA thio-modification (biological process, GO:0034227)
- NCS6: involved in, ISS

tRNA wobble base 5-methoxycarbonylmethyl-2-thiouridinylation (biological process, GO:0002926)
- CBR1: involved in, ISS
- DPH3: involved in, ISS

tRNA wobble uridine modification (biological process, GO:0002098)
- NCS6: involved in, ISS

transcription initiation-coupled chromatin remodeling (biological process, GO:0045815)
- SWR1: involved in, ISS

translesion synthesis (biological process, GO:0019985)
- RAD5: involved in, ISS
